Set: absent trabeculae carneae
Species: Mus musculus (genes given as human orthologs)
Database: Harmonizome dataset MPO Gene-Phenotype Associations
Description: missing supporting bundles of muscular fibers lining the walls of the ventricles of the heart (Mammalian Phenotype Ontology, MP_0000296)
Link: http://www.informatics.jax.org/searches/Phat.cgi?id=MP:0000296
Set type: phenotype
Association: gene-phenotype associations from phenotyping studies of knockout mice
Measurement: association by various assays depending on phenotype

Genes (13):
POR ERBB2 NRG1 HTR2B GJC1 EP300 TEK XBP1 NR2F2 HAS2 NKX2-5 HAND2 ERBB4
